von Willebrand disease 1
Homo sapiens, GenCC gene-disease validity submissions

Identifier: MONDO:0008668

Genes (2):
- MADD (MAP kinase activating death domain): supportive (autosomal dominant, Orphanet) PMID:40668965
- VWF (von Willebrand factor): strong (autosomal dominant, Labcorp Genetics (formerly Invitae)) PMID:10669167 PMID:14613933; supportive (autosomal dominant, Orphanet) PMID:20301765; strong (autosomal dominant, PanelApp Australia)
